Relations of Homo sapiens TMEM175 in MSigDB transcription factor motif sets, through Pathway Commons

TMEM175 has its expression controlled by ATF2; CREB1; E4F1; NKX2-1.